Organism: Homo sapiens
Source: Harmonizome dataset GO Molecular Function Annotations 2025
Set type: molecular function
Association: gene-molecular function associations from curated gene annotations
Measurement: association by literature curation

Genes (8):
- AFF2 (ALF transcription elongation factor 2)
- DHX30 (DExH-box helicase 30)
- DHX36 (DEAH-box helicase 36)
- FMR1 (fragile X messenger ribonucleoprotein 1)
- GRSF1 (G-rich RNA sequence binding factor 1)
- LIN28A (lin-28 RNA binding posttranscriptional regulator A)
- MCRS1 (microspherule protein 1)
- XRN1 (5'-3' exoribonuclease 1)

Gene list: G-quadruplex RNA binding
Interacting selectively and non-covalently with G-quadruplex RNA structures, in which groups of four guanines adopt a flat, cyclic hydrogen-bonding arrangement known as a guanine tetrad. (Gene Ontology, GO_0002151)
Link: http://amigo.geneontology.org/amigo/term/GO:0002151
